# positive regulation of RNA splicing

Organism: Dictyostelium discoideum
Source: Gene Ontology annotations
Aspect: biological process
Evidence codes: ISS sequence or structural similarity

Any process that activates or increases the frequency, rate or extent of RNA splicing.

Genes annotated directly (1):
- cwc2 (pre-mRNA-splicing factor cwc2): involved in, ISS

Identifier: GO:0033120
Parent terms: is a positive regulation of gene expression; is a regulation of RNA splicing
Regulates: positively regulates RNA splicing
